Organism: Drosophila melanogaster
Source: Alliance of Genome Resources disease annotations
Evidence codes: IEA electronic annotation

Associated genes (1):
- shi (shibire): implicated via orthology, IEA based on DNM1 (Hsa)

Disease: developmental and epileptic encephalopathy 31B
A developmental and epileptic encephalopathy characterized by early-onset epilepsy, generalized muscular hypotonia, visual impairment, and severe neurodevelopmental delay that has material basis in homozygous mutation in the DNM1 gene on chromosome 9q34.
Identifier: DOID:0070376
Synonyms: DEE31B; developmental and epileptic encephalopathy 31B, autosomal recessive
Parent terms: is a autosomal recessive disease; is a developmental and epileptic encephalopathy
